synaptic vesicle transport
Homo sapiens, Gene Ontology annotations

The directed movement of synaptic vesicles.

Identifier: GO:0048489
Parent terms: is a transport; is a cellular process; is a establishment of vesicle localization; is a synaptic vesicle localization
Child terms with annotated genes: synaptic vesicle budding (12); synaptic vesicle cytoskeletal transport (17)
Aspect: biological process
Evidence codes: IBA biological aspect of ancestor; IEA electronic annotation; IMP mutant phenotype; ISS sequence or structural similarity; NAS non-traceable author statement; TAS traceable author statement

Genes annotated directly (8):
- DNM2 (dynamin 2): involved in, NAS PMID:11583995
- RAB27A (RAB27A, member RAS oncogene family): involved in, TAS PMID:21563316
- RAB3A (RAB3A, member RAS oncogene family): involved in, IEA
- SNAPIN (SNAP associated protein): involved in, IMP PMID:18167355; IBA
- SPG11 (SPG11 vesicle trafficking associated, spatacsin): involved in, IMP PMID:24794856; IBA
- SYNJ1 (synaptojanin 1): involved in, ISS
- TMEM230 (transmembrane protein 230): involved in, IMP PMID:27270108; IBA
- TOR1A (torsin family 1 member A): involved in, IMP PMID:18167355

Genes annotated directly: involved in, IBA (11):
- CDK5 (cyclin dependent kinase 5)
- HTT (huntingtin)
- KIF5A (kinesin family member 5A)
- KIF5B (kinesin family member 5B)
- KIF5C (kinesin family member 5C)
- KIFC2 (kinesin family member C2)
- LIN7A (lin-7 cell polarity scaffold A)
- LIN7B (lin-7 cell polarity scaffold B)
- LIN7C (lin-7 cell polarity scaffold C)
- PDZD11 (PDZ domain containing 11)
- SNCA (synuclein alpha)

Further genes annotated to more specific terms (22):
BLOC1S5 DNM1 BLOC1S1 DNM3 MX2 AP3D1 AP3S2 TRIM46 AP3B1 BLOC1S3 BTBD8 AP3S1 BLOC1S6 KIF1B AP3M1 BLOC1S2 AP1G1 DTNBP1 AP3B2 MX1 AP3M2 BLOC1S4
